Phenotype: Decreased circulating IgG3 concentration
Species: Homo sapiens
Database: Human Phenotype Ontology gene annotations
Description: A reduction in immunoglobulin levels of the IgG3 subclass in the blood circulation.
Identifier: HP:0032137
Synonyms: Decreased circulating IgG3 level; Decreased IgG3 level in blood
Parent terms: is a Decreased circulating IgG subclass concentration

Genes with this phenotype in their diseases (1):
- IFIH1 (interferon induced with helicase C domain 1): immunodeficiency 95 (OMIM:619773, 1/1)

Genes in whose patients this phenotype was looked for and not seen (1):
- IKZF2 (IKAROS family zinc finger 2): immunodysregulation with variable immunodeficiency and autoimmunity (OMIM:621233, 0/2)
